IL12 signaling mediated by STAT4
Rattus norvegicus, NCI-Nature Pathway Interaction Database, Enrichment Map gene sets

Note: members projected from human orthologs

Genes (29):
Il18r1 Il13 Irf1 RT1-Db1 Fos Cd80 Cd3d Pias2 Cd3g Il2 Il18 Stat4 Mapk9 Prf1 Il2ra Cd4 Cd86 Tbx21 RT1-Da Crebbp Ifng Cd3e Etv5 Jun Mapk8
Stat3 Tgfb1 Cd247 Cd28
